# TG(24:0/18:2(9Z,12Z)/20:3n6)

Organism: Homo sapiens
Source: Harmonizome dataset HMDB Metabolites of Enzymes
Set type: metabolite
Association: protein-metabolite associations by manual literature curation
Measurement: association by literature curation

Genes (34):
APOA1, APOA4, APOA5, APOB, APOC3, APOE, CD36, CEL, CES1, CETP, CPT1A, CPT1B, CPT2, DGAT1, DGAT2, LIPA, LIPC, LIPE, LIPF, LIPG, LPL, MGLL, MOGAT1, MOGAT2, MOGAT3,
MTTP, P4HB, PLB1, PNLIP, PNLIPRP1, PNLIPRP2, PNPLA3, PNPLA4, SLC27A1

Link: http://www.hmdb.ca/metabolites/HMDB47377
